Organism: Homo sapiens
Source: DSigDB
Evidence: approved drug, ChEMBL activity

Targets (4):
- CYP3A4 (cytochrome P450 family 3 subfamily A member 4): Potency 2511.9 nM
- TRPV1 (transient receptor potential cation channel subfamily V member 1): Potency 91.2 nM
- NFE2L2 (NFE2 like bZIP transcription factor 2): Potency 42163.2 nM
- ALDH1A1 (aldehyde dehydrogenase 1 family member A1): Potency 15848.9 nM; Potency 1995.3 nM

Compound: Capsaicin
